Organism: Mus musculus (genes given as human orthologs)
Source: Harmonizome dataset ChEA Transcription Factor Binding Site Profiles
Set type: transcription factor binding site profile
Association: gene-transcription factor binding site profile associations from low-throughput or high-throughput transcription factor functional studies
Measurement: association by data aggregation

Genes (1012):
AARS2, ABCB1, ABCF1, ABL1, ACO1, ADAM22, ADAP1, ADGRG6, AFDN, AGFG2, AGGF1, AGPAT1, AGR3, AGTPBP1, AIFM1, AIG1, AIMP2, AK3, AKAP17A, AKAP7, AKAP9, AKIRIN2, ALDH1A1, ALDH5A1, ALG2,
AMOT, ANKIB1, ANKMY2, ANKRA2, ANKS6, ANLN, ANP32B, ANXA2P2, AOPEP, AP3B1, APOO, APTX, AQP3, ARAF, ARF5, ARFGEF1, ARHGEF10, ARHGEF39, ARID1B, ARMC10, ARMCX3, ARMCX6, ARPC5L, ARRDC1-AS1, ARRDC3,
ARSB, ARSL, ASAH1, ASAP1, ASB6, ASB9, ASCC3, ASF1A, ASH2L, ASPH, ASS1, ATG4A, ATG5, ATP11C, ATP6AP1, ATP6AP2, ATP6V0E2, ATP6V1B2, ATP6V1C1, ATP6V1G1, ATP6V1H, ATRX, ATXN1, AUTS2, AVL9,
AZIN1, B4GALT1, BAG2, BAG4, BAK1, BAZ1B, BCAP31, BCL7B, BCLAF1, BCLAF3, BCOR, BCORL1, BDP1, BEX3, BLTP3A, BPGM, BPHL, BRAF, BRCC3, BRD10, BRD2, BRD3, BRD9, BRPF3, BTN2A1,
BUD31, BZW2, C6orf136, C6orf62, C6orf89, C8orf33, C9orf40, CA13, CA2, CACFD1, CAMSAP1, CAP2, CAPZA2, CARNMT1, CASK, CASP2, CAV2, CBLL1, CCAR2, CCDC126, CCDC25, CCHCR1, CCNC, CCND3, CCT6A3P,
CCZ1, CCZ1B, CD164, CD2AP, CD99, CD99L2, CD99P1, CDC14B, CDC37L1, CDCA2, CDK13, CDK16, CDK19, CDK5, CDK5RAP2, CDK6, CDK7, CDKL5, CENPH, CENPK, CENPQ, CEP43, CEP57L1, CFTR, CHCHD2,
CHD7, CHLSN, CHM, CHRAC1, CILK1, CITED2, CIZ1, CKMT2, CKS2, CLCN5, CLDN15, CLDN23, CLIC1, CLIP2, CLTA, CLTRN, CNKSR3, CNOT4, CNOT7, COBL, COL12A1, COPS5, COPS6, CPA2, CPNE3,
CPQ, CPVL, CRAT, CREB3, CREB3L2, CRPPA, CSNK2B, CTPS2, CTSB, CTSL, CUL1, CUL4B, CUL7, CUTA, CUX1, CXorf38, CYB5R4, CYC1, CYP2W1, CYP51A1, CYREN, CYRIB, DAPK1, DAXX, DBF4,
DBNL, DCAF12, DCDC2, DCPH1, DCTN3, DDAH2, DDC, DDHD2, DDR1, DDX3X, DDX56, DEK, DENND1A, DGAT1, DHFR, DHRSX, DHX16, DLG3, DMD, DMTF1, DMTN, DNAAF5, DNAJA1, DNAJB9, DOLK,
DOLPP1, DPP7, DPY19L4, DSCC1, DSP, DTNBP1, DUSP9, E2F3, E2F5, EBP, ECI2, EDN1, EEIG1, EFR3A, EGFL7, EGFR, EHMT1, EHMT2, EIF2AK1, EIF3B, EIF4H, ELF4, ELK1, ELL2, ELOC,
ELP1, ELP3, ENC1, ENDOG, ENTPD4, ENTR1, ENY2, EPDR1, EPHB4, ERAP1, ERBIN, ERCC6L2, ERI1, ERLIN2, ESCO2, ESRP1, EXOC4, EXTL3, EZH2, EZR, F2RL1, FAM120A, FAM131B, FAM199X, FAM220A,
FAM3A, FAM3C, FAM50A, FAM8A1, FAM91A1, FASTK, FASTKD3, FASTKD4, FBXW2, FDFT1, FGD3, FHIP2B, FKBP14, FLNA, FLNC, FLOT1, FMC1, FMR1, FNBP1, FNTA, FOCAD, FOXO3, FOXP4, FOXQ1, FUBP3,
FUCA2, FUNDC2, GALNT11, GALT, GAPVD1, GARS1, GATA4, GCC1, GCLC, GCNT2, GDI1, GET4, GFM2, GGCT, GGH, GINM1, GJB1, GK, GLDC, GLO1, GLUD2, GMNN, GNA12, GNB2, GNL3L,
GOLGA1, GOLGA2, GOLGA7, GPC3, GPR107, GPRASP3, GPSM1, GRHL2, GRHPR, GRINA, GRIPAP1, GSN, GSTA1, GSTA2, GTF2I, GTF2IRD1, GTF3C4, GTPBP2, GUSB, GUSBP3, GYG2, H2BC17, H3C7, H4C5, HBP1,
HBS1L, HCCS, HCFC1, HCG18, HDAC6, HDAC8, HDDC2, HEPACAM2, HEPH, HFE, HIBADH, HINT2, HINT3, HIPK2, HMGB3, HMGN3, HOMER1, HOOK3, HOXA1, HOXA2, HOXA3, HSD17B8, HSPA5, HTATSF1, HUWE1,
HYCC1, IARS1, IBTK, IFRD1, IGBP1, IGF2BP3, IKBKG, ILRUN, IMPA1, ING3, INIP, INTS10, INTS8, INTS9, INVS, IQGAP2, IRAK1, ISCA1, ITPR3, JADE3, JRK, KANK1, KAT6A, KBTBD2, KCNK5,
KCTD20, KCTD7, KCTD9, KDM4C, KDM5C, KIAA1549, KIAA1586, KIF12, KIF4A, KLC4, KLHDC10, KLHL13, KLHL15, KLHL7, KLHL9, KMT2C, KMT2E, KRIT1, LACTB2, LAMTOR4, LANCL2, LAS1L, LATS1, LCA5, LEMD2,
LEPROTL1, LGSN, LHFPL2, LMBRD1, LMTK2, LNPEP, LOC100506990, LOC493754, LOC730101, LONRF1, LRP11, LSM1, LTB, LUC7L2, LY6S-AS1, LYPLA1, LYRM4, MAD1L1, MAD2L1BP, MAF1, MAGED1, MAGED2, MAGIX, MAGT1, MAL2,
MAP3K7, MAP7, MAP7D2, MAPK13, MAPK14, MAPKAP1, MARCKS, MARVELD2, MAST4, MBNL3, MCCC2, MCM7, MCPH1, MDC1, MECP2, MED14, MED20, MED22, MED30, MELK, MEPCE, MEST, MET, MFHAS1, MID1IP1,
MIOS, MIR30B, MIR3610, MIR4469, MIR4639, MIR4647, MIR4667, MIR4767, MKRN1, MLLT3, MLN, MMS22L, MMUT, MOCS1, MOGAT3, MORC4, MOSPD1, MOSPD2, MOSPD3, MPC1, MRM2, MRPL13, MRPL15, MRPL32, MRPL41,
MRPS10, MRS2, MSANTD3-TMEFF1, MSL3, MTCH1, MTRF1L, MTUS1, MVB12B, MYORG, NAMPT, NAT1, NBN, NCOA2, NCOA7, NDUFB11, NDUFB6, NDUFB9, NELFB, NEU1, NFIL3, NIPSNAP2, NIPSNAP3A, NOL6, NONO, NOTCH1,
NOX1, NPR2, NR2F1, NRARP, NSD3, NSMAF, NSMCE2, NSMF, NSUN2, NT5C3A, NUP153, NUP205, NUP214, NUS1, NXT2, OCLN, ODF2, OFD1, OGDH, OGFRL1, OGT, ORC3, ORC5, ORM1, OSGIN2,
OSTM1, OXR1, PABIR2, PAK1IP1, PARP12, PAXIP1, PBDC1, PBK, PBX3, PCM1, PCMT1, PCMTD1, PDCD2, PDE7A, PDGFA, PDIA4, PDP1, PDZD11, PEG10, PEX1, PGK2, PGM3, PGRMC1, PHACTR2, PHF1,
PHF14, PHF19, PHF2, PHF6, PHF8, PHKA2, PHTF2, PIGA, PIGO, PIM1, PIP5K1B, PIWIL2, PLEC, PLS3, PMPCA, PMS2, PMS2CL, PMS2P1, PNPLA4, PNPLA8, POC5, PODXL, POLA1, POLB, POLD2,
POLR2J2, POLR2K, POM121, POMK, POMT1, POMZP3, PON2, PON3, POR, POT1, PPIL1, PPP1R10, PPP1R11, PPP1R14C, PPP1R16A, PPP1R18, PPP1R9A, PPP2CB, PPP2R2A, PPP2R5D, PPP6C, PPWD1, PRAG1, PRDX4, PRKAG2,
PRKAR1B, PRKDC, PRP4K, PRR3, PRRC2B, PRRG1, PRSS35, PRXL2C, PSD3, PSMC2, PSMD10, PSMD5, PSPH, PTDSS1, PTGR1, PTK2, PTK7, PTP4A1, PTPA, PTPN12, PTPRK, PUDP, PUF60, PXDC1, QKI,
QNG1, QSOX2, R3HCC1, RAB23, RAB41, RAB9A, RABGAP1, RABGEF1, RAC1, RAD17, RAD23B, RALGPS1, RANBP9, RAP2C, RAPGEF1, RARS2, RASA1, RBBP7, RBM10, RBM18, RBM3, RBM33, RBM48, RC3H2, RCC1L,
RECQL4, REPIN1, REPS1, REV3L, REXO4, RFC2, RGN, RGS3, RHBDD2, RHEB, RHOBTB2, RHOBTB3, RIC1, RIDA, RINT1, RIOK2, RIPK1, RIPK2, RLIM, RMDN1, RMND1, RNF128, RNF139, RNF146, RNF19A,
RNF20, RNF216, RNF216P1, RNF32-DT, RNF38, RNGTT, RPS6KA3, RPS6KA6, RRAGA, RRAGB, RREB1, RRM2B, RS1, RTL8A, RWDD1, RWDD2A, RXRA, RXRB, SAMD5, SAPCD2, SARAF, SAYSD1, SBDS, SBDSP1, SCAF8,
SCML1, SCML2, SCML4, SCRN1, SDC2, SDHAF3, SEC16A, SEC61B, SECISBP2, SEMA3C, SENP6, SERPINB1, SERPINB6, SESN1, SET, SETX, SGCE, SGK1, SH3BGRL, SH3BGRL2, SH3GLB2, SHPRH, SHROOM2, SIGMAR1, SIRT5,
SKAP2, SKIC2, SKIC3, SLC12A9, SLC1A1, SLC25A13, SLC25A32, SLC25A43, SLC25A5, SLC25A51, SLC25A6, SLC29A4, SLC2A8, SLC30A5, SLC33A2, SLC35A2, SLC35B3, SLC35D2, SLC39A14, SLC39A7, SLC44A1, SLC4A2, SLC52A2, SLC9A6, SMAP1,
SMC2, SMIM10L2A, SMIM19, SMN2, SMO, SMS, SMURF1, SNORA9, SNTB1, SNX10, SNX14, SNX16, SNX3, SNX30, SORBS3, SP8, SPIN1, SPTAN1, SQLE, SREK1IP1, SRPK1, SRPK2, SRRT, SRSF3, SSBP1,
SSNA1, SSR4, ST7, STAG2, STAG3L1, STAG3L2, STAG3L4, STARD3NL, STAU2, STK17A, STK26, STK31, STK38, STMP1, STOML2, STXBP5, STYXL1, SUGCT, SUMF2, SUN1, SYBU, SYNCRIP, TAB2, TAB3, TACC1,
TAF11, TAF2, TAF9, TAFAZZIN, TAPBP, TAX1BP1, TBC1D13, TBC1D22B, TBC1D31, TBC1D7, TBCA, TBL1X, TBP, TBPL1, TCEA1, TCEAL1, TCEAL4, TCEAL9, TCF19, TCP1, TEAD3, TECPR1, TENT2, TENT4A, TENT5A,
TERF1, TES, TEX10, TFE3, TFEC, TGFBR1, THAP1, THAP5, THOC2, TJP2, TLN1, TM2D2, TMEM106B, TMEM139, TMEM14A, TMEM14B, TMEM14C, TMEM164, TMEM170B, TMEM185A, TMEM200A, TMEM242, TMEM245, TMEM248, TMEM38B,
TMEM64, TMEM68, TMLHE, TMOD1, TNFAIP3, TNFRSF10B, TNS3, TOPORS, TOR1A, TOR1B, TP53INP1, TPD52L1, TPK1, TPMT, TPRN, TPST1, TRA2A, TRAF2, TRAM1, TRAM2, TRAPPC13, TRIM14, TRIM23, TRIM24, TRIM26,
TRIM32, TRIM38, TRIM56, TRMT10B, TSC1, TSC22D4, TSPAN13, TSPAN6, TSPYL1, TSPYL2, TSPYL4, TSR2, TTK, TTYH3, TUBB, TULP4, TXLNG, TXN, TYW1, UAP1L1, UBA1, UBAC1, UBAP1, UBAP2, UBE2A,
UBE2H, UBE3C, UBL4A, UBQLN1, UBR2, UBR5, UGCG, UHRF2, UNC13B, UPRT, URM1, USP42, USP9X, UTP14A, UTRN, VARS1, VARS2, VAV2, VCP, VDAC3, VEGFA, VIRMA, VKORC1L1, VOPP1, VPS41,
VPS52, VTA1, WASL, WIPI2, WNK2, WRNIP1, WTAP, WWC3, XIAP, XPA, XPO7, XRCC4, YIPF3, YKT6, YTHDF3, YWHAG, ZBTB33, ZBTB34, ZC3H3, ZC3HAV1, ZC3HAV1L, ZCCHC9, ZDHHC4, ZFAND1, ZFAND3,
ZFAND5, ZFP41, ZFX, ZFYVE16, ZKSCAN1, ZKSCAN5, ZMYM3, ZNF107, ZNF12, ZNF138, ZNF165, ZNF169, ZNF189, ZNF251, ZNF318, ZNF322, ZNF395, ZNF449, ZNF451, ZNF510, ZNF655, ZNF7, ZNF711, ZNF75D, ZNF76,
ZNF777, ZNF800, ZNF92, ZNG1C, ZNHIT1, ZP3, ZSCAN12P1, ZSCAN25, ZSCAN26, ZSCAN31, ZSCAN9, ZYX

Gene set: PRDM5-23873026-MEF-MOUSE
Study: PMID:23873026
